# Ids

Organism: Mus musculus
Source: miEAA, miRTarBase mature

microRNAs (11):
mmu-miR-181a-5p mmu-miR-329-3p mmu-miR-340-5p mmu-miR-362-3p mmu-miR-466f-3p mmu-miR-466i-3p mmu-miR-466m-3p mmu-miR-466o-3p mmu-miR-539-5p mmu-miR-706 mmu-miR-7b-5p
